Transcription factor: NFATC4 (nuclear factor of activated T cells 4)
Species: Homo sapiens
Database: ChEA3 tissue library, lung
Content: genes co-expressed with the factor in samples of this tissue

Co-expressed genes (300):
LRTM2, NAP1L6P, MTHFR, MTND2P24, RP4-796I17.5, SLC37A3, TBC1D20, BIVM, ZNF587B, NEDD8-MDP1, RPL5P4, RP11-1109M24.13, UROS, POLR3K, SERBP1P1, UPB1, NPAP1P2, ZNF577, CTD-2192J16.17, DGCR8, DNAAF10, POLR2M, COQ4, HGSNAT, PSMB7,
APELA, RHBG, APEX2, CCNP, PNISR, RP11-820K3.3, NICN1, PALM, CTD-2528L19.3, RBM3, MTCO1P53, WDR59, FHIP2A, CIAO3, ZNF101, LPAR1, SH3GL1, HES2, HIC1, RUSC1, CRIPTO, CLDN19, RAB13, LAMC3, L3MBTL4,
FANCE, GALNT9, OR10V3P, KIAA1614, RP11-1109M24.14, DHFR2, AC113404.1, PRKXP1, SLC25A41, ASCC3, AGPAT4, ZNF575, SYT17, RP11-90H3.2, BHMT2, ZNF602P, UNGP1, ZBP1, RP11-65E22.2, CTB-47B11.1, HMGB1P20, SLC35G5, RP11-700P18.2, ZNF44, RP11-542C16.2,
RPL23P2, PHF12, SVOP, RFXAP, HEATR4, RP11-172F4.2, RP11-791G16.2, CBX3P9, BAIAP3, CKS1BP3, KREMEN1, HSPD1P6, RP11-124L9.2, RPS19P3, HMGB1P11, CASQ1, RADIL, MGC2752, EFCAB5, NUMBL, RP11-552F3.12, CRYGS, HMGB1P5, PFN1P1, MYL6B,
SIN3B, DTWD1, AC104306.1, CHTOP, AZI2, TNRC6A, TMEM116, BRCA1, B4GALT2, PACS2, RPL5P22, GPATCH4, CCDC28A-AS1, NMNAT1, IL11RA, XRN2, RP11-209M4.1, PLA2G2C, ANKRD19P, ZNF428, ZNF257, RP4-635E18.9, DIXDC1, CLCN2, WBP11P1,
TMEM236, SLC24A5, RPL5P5, RP11-364B6.2, CACNB3, CYGB, ZNF589, GSTM5, NUFIP1, BORCS7, RP11-428G5.7, SEPTIN7P7, KCNAB3, HSP90AB2P, KIAA1755, NUDT6, RP11-425L10.1, UROD, YLPM1, SGCD, SLC3A1, TBC1D3I, PI4KAP2, WDR73, RASL10B,
RP4-800G7.2, MYO18A, CALM2P2, PNPLA2, MSRB2, GEMIN6, MYOCD, FBXO46, RPSAP36, TBX19, CDPF1, SEMA6D, EIF1AD, EXO5, RP11-603J24.9, OLA1P2, TSC2, CTSLP2, PHLDB1, VAX1, NUCKS1, CTC-559E9.6, NACA4P, PLA2G6, TADA3,
HS3ST3A1, MRPL48, DOCK8-AS1, RPL21P135, CALR, DSEL, PDHX, RSPO1, GGCX, RPL26P19, UQCRB, NAV2, KCTD10, FOXP3, HRK, TTF2, RP11-270M14.1, C19orf25, SLC19A4P, VPS39, ZNF649, PAQR7, ADGRA3, RPL5P29, RDH5,
PRKAR2A, CTD-2179L22.1, RBFOX2, AP4M1, PCOLCE, PLXNA3, SSX5, GGA1, NCLN, PCDH11Y, BAG2, RP11-330M2.4, KCNT1, LRRC17, ANKRD26, CNGA1, ZCCHC24, FBXO36, PTN, STEEP1, SEC61A2, UNC45B, COX20, UBAP1L, SOCS5,
WDR7, GRIN3B, GSDMA, FBXO40, HOXB5, RP11-58E21.1, EEF1DP3, PRKRA, RP11-643G16.4, GSTT4, RP11-288H12.3, B3GAT3, ZNF503, YBX1P1, DDR2, CCZ1B, CEP135, IFT122, GPX7, KLB, RP11-290O12.1, LSAMP, FAM86JP, SNX21, IFT22,
NLRP8, RP13-130D24.1, MRC2, MOXD1, ZNF528, GPSM1, PAMR1, HYKK, TCEAL6, LRRN4CL, RP11-570L14.1, RPS27A, RHOBTB3, LILRA2, CHN1, CHRNB1, PEX16, ARSA, PTMA, COX19, CLMP, FBN1, ATP5MF, EXTL2, DMWD,
PGRMC2, MOV10L1, DNAH17, TTLL7, MAGEA10, SLC9A4, FBLIM1, SNRPFP1, PCDHGA11, OR7E12P, MMP2, SIM1, PTK7, HSFY1, LILRA4, IRGQ, MOCS1, FAM197Y7, TIGD7, PRKCZ, ZEB1, PTCD2, SUGP2, SLFN12, RUFY3
